Organism: Homo sapiens
Source: miEAA, GO Annotations indirect mature

microRNAs (352):
hsa-miR-3663-5p, hsa-miR-513a-5p, hsa-miR-1322, hsa-miR-548ac, hsa-miR-940, hsa-miR-601, hsa-miR-6832-3p, hsa-miR-5003-3p, hsa-miR-6893-5p, hsa-miR-4760-5p, hsa-miR-548a-3p, hsa-miR-8085, hsa-miR-6836-3p, hsa-miR-2116-3p, hsa-miR-5006-3p, hsa-miR-1284, hsa-miR-6840-3p, hsa-miR-149-3p, hsa-miR-574-3p, hsa-miR-1199-5p, hsa-miR-5196-5p, hsa-miR-6780a-5p, hsa-miR-4264, hsa-miR-3180-3p, hsa-miR-138-5p,
hsa-miR-6751-3p, hsa-miR-495-5p, hsa-miR-4537, hsa-miR-519d-3p, hsa-miR-3672, hsa-miR-3199, hsa-miR-6889-3p, hsa-miR-329-3p, hsa-miR-3613-3p, hsa-miR-33a-5p, hsa-miR-3180, hsa-miR-548e-3p, hsa-miR-548d-3p, hsa-miR-7110-3p, hsa-miR-6504-3p, hsa-miR-4270, hsa-miR-6807-5p, hsa-miR-1-3p, hsa-miR-8073, hsa-miR-586, hsa-miR-4441, hsa-miR-4789-5p, hsa-miR-4772-3p, hsa-miR-1185-2-3p, hsa-miR-8052,
hsa-miR-548az-3p, hsa-miR-3609, hsa-miR-3691-3p, hsa-miR-16-5p, hsa-miR-7-5p, hsa-miR-5011-5p, hsa-miR-2114-3p, hsa-miR-602, hsa-miR-1291, hsa-miR-6735-5p, hsa-miR-1273h-5p, hsa-miR-204-5p, hsa-miR-548x-3p, hsa-miR-548aq-3p, hsa-miR-6879-5p, hsa-miR-3196, hsa-miR-6722-3p, hsa-miR-4769-3p, hsa-miR-375-3p, hsa-miR-4428, hsa-miR-6787-3p, hsa-miR-6766-5p, hsa-miR-4252, hsa-miR-520b-3p, hsa-miR-432-5p,
hsa-miR-1207-5p, hsa-miR-520g-3p, hsa-miR-6731-5p, hsa-miR-550a-5p, hsa-miR-154-3p, hsa-miR-548ah-5p, hsa-miR-3065-5p, hsa-miR-1253, hsa-miR-564, hsa-miR-520e-3p, hsa-miR-6809-3p, hsa-miR-28-3p, hsa-miR-4446-5p, hsa-miR-3941, hsa-miR-3189-3p, hsa-miR-6785-5p, hsa-miR-520c-3p, hsa-miR-6851-5p, hsa-miR-500b-5p, hsa-miR-642a-5p, hsa-miR-548j-3p, hsa-miR-654-3p, hsa-miR-340-5p, hsa-miR-371a-5p, hsa-miR-520h,
hsa-miR-5591-5p, hsa-miR-1-5p, hsa-miR-30b-3p, hsa-miR-6752-5p, hsa-miR-4757-5p, hsa-miR-6742-3p, hsa-miR-3176, hsa-miR-3173-5p, hsa-miR-5696, hsa-miR-3152-5p, hsa-miR-6821-3p, hsa-miR-6833-3p, hsa-miR-24-3p, hsa-miR-3913-5p, hsa-miR-6823-3p, hsa-miR-6776-3p, hsa-miR-302d-3p, hsa-miR-6864-3p, hsa-miR-6793-3p, hsa-miR-6778-3p, hsa-miR-1913, hsa-miR-34b-3p, hsa-miR-1185-1-3p, hsa-miR-6779-3p, hsa-miR-1236-3p,
hsa-miR-2115-3p, hsa-miR-3689a-3p, hsa-miR-4290, hsa-miR-3184-5p, hsa-miR-4284, hsa-miR-487a-3p, hsa-miR-373-5p, hsa-miR-371b-5p, hsa-miR-661, hsa-miR-6883-5p, hsa-miR-3665, hsa-miR-377-3p, hsa-miR-623, hsa-miR-520d-3p, hsa-miR-335-5p, hsa-miR-124-3p, hsa-miR-3619-5p, hsa-miR-30a-5p, hsa-miR-3689d, hsa-miR-6074, hsa-miR-6783-3p, hsa-miR-6890-3p, hsa-miR-6726-5p, hsa-miR-4487, hsa-miR-576-3p,
hsa-miR-567, hsa-miR-6873-3p, hsa-miR-526b-3p, hsa-miR-608, hsa-miR-17-5p, hsa-miR-548z, hsa-miR-5699-5p, hsa-miR-6867-5p, hsa-miR-372-3p, hsa-miR-30c-1-3p, hsa-miR-4514, hsa-miR-3650, hsa-miR-550a-3-5p, hsa-miR-4298, hsa-miR-636, hsa-miR-939-3p, hsa-miR-302d-5p, hsa-miR-4758-3p, hsa-miR-1260b, hsa-miR-3621, hsa-miR-4778-3p, hsa-miR-324-3p, hsa-miR-512-3p, hsa-miR-302b-5p, hsa-miR-6754-5p,
hsa-miR-552-5p, hsa-miR-1910-5p, hsa-miR-5582-3p, hsa-miR-887-5p, hsa-miR-6732-5p, hsa-miR-7151-3p, hsa-miR-1302, hsa-miR-6756-5p, hsa-miR-7161-3p, hsa-miR-6818-5p, hsa-miR-6851-3p, hsa-miR-6799-3p, hsa-miR-4731-5p, hsa-miR-6778-5p, hsa-miR-190a-3p, hsa-miR-365a-5p, hsa-miR-6797-3p, hsa-miR-3977, hsa-miR-5683, hsa-miR-657, hsa-miR-7977, hsa-miR-1343-3p, hsa-miR-4667-3p, hsa-miR-6721-5p, hsa-miR-616-5p,
hsa-miR-548am-3p, hsa-miR-6878-5p, hsa-miR-106b-5p, hsa-miR-3682-3p, hsa-miR-550b-2-5p, hsa-miR-4729, hsa-miR-3116, hsa-miR-3529-3p, hsa-miR-302b-3p, hsa-miR-6515-3p, hsa-miR-2276-5p, hsa-miR-4763-3p, hsa-miR-1470, hsa-miR-5703, hsa-miR-548bb-3p, hsa-miR-373-3p, hsa-miR-3122, hsa-miR-221-5p, hsa-miR-7152-3p, hsa-miR-297, hsa-miR-324-5p, hsa-miR-5571-5p, hsa-miR-4651, hsa-miR-504-3p, hsa-miR-6752-3p,
hsa-miR-4516, hsa-miR-362-5p, hsa-miR-6817-3p, hsa-miR-548aj-3p, hsa-miR-1233-5p, hsa-miR-302e, hsa-miR-1271-3p, hsa-miR-6817-5p, hsa-miR-6892-3p, hsa-miR-7978, hsa-miR-574-5p, hsa-miR-920, hsa-miR-3149, hsa-miR-5590-5p, hsa-miR-6775-3p, hsa-miR-4747-5p, hsa-miR-3190-3p, hsa-miR-548ae-3p, hsa-miR-423-5p, hsa-miR-4646-5p, hsa-miR-3689b-3p, hsa-miR-93-5p, hsa-miR-8061, hsa-miR-548h-3p, hsa-miR-4663,
hsa-miR-4789-3p, hsa-miR-5580-3p, hsa-let-7f-2-3p, hsa-miR-4300, hsa-miR-6852-5p, hsa-miR-761, hsa-miR-362-3p, hsa-miR-365b-5p, hsa-miR-186-3p, hsa-miR-129-5p, hsa-miR-20a-5p, hsa-miR-4469, hsa-miR-29b-2-5p, hsa-miR-6808-5p, hsa-miR-372-5p, hsa-miR-6076, hsa-miR-223-5p, hsa-miR-4668-5p, hsa-miR-4434, hsa-miR-1277-5p, hsa-miR-5589-5p, hsa-miR-675-3p, hsa-miR-29b-1-5p, hsa-miR-3922-3p, hsa-miR-211-5p,
hsa-miR-4436b-3p, hsa-miR-877-3p, hsa-miR-214-3p, hsa-miR-548ah-3p, hsa-miR-6134, hsa-miR-7110-5p, hsa-miR-3918, hsa-miR-1909-3p, hsa-miR-4666a-5p, hsa-miR-6165, hsa-miR-4524a-3p, hsa-miR-6816-5p, hsa-miR-4728-5p, hsa-miR-150-5p, hsa-miR-3127-5p, hsa-miR-4632-5p, hsa-miR-9500, hsa-miR-1306-5p, hsa-miR-383-3p, hsa-miR-6744-3p, hsa-miR-4755-5p, hsa-miR-342-3p, hsa-miR-6842-5p, hsa-miR-302c-3p, hsa-miR-4438,
hsa-miR-6716-5p, hsa-miR-619-5p, hsa-miR-3119, hsa-miR-6788-5p, hsa-miR-3189-5p, hsa-miR-6856-3p, hsa-miR-6499-3p, hsa-miR-3924, hsa-miR-578, hsa-miR-4533, hsa-miR-6825-5p, hsa-miR-520a-3p, hsa-miR-212-5p, hsa-miR-6516-5p, hsa-miR-210-3p, hsa-miR-30c-2-3p, hsa-miR-7843-5p, hsa-miR-25-3p, hsa-miR-193b-3p, hsa-miR-455-3p, hsa-miR-4768-5p, hsa-miR-665, hsa-miR-4296, hsa-miR-6779-5p, hsa-miR-4265,
hsa-miR-130b-5p, hsa-miR-6814-5p, hsa-miR-4753-3p, hsa-miR-3689c, hsa-miR-218-5p, hsa-miR-1827, hsa-miR-8485, hsa-miR-20b-5p, hsa-miR-498-5p, hsa-miR-106a-5p, hsa-miR-4707-5p, hsa-miR-511-3p, hsa-miR-204-3p, hsa-miR-302a-3p, hsa-miR-4680-5p, hsa-miR-603, hsa-miR-92a-3p, hsa-miR-3157-5p, hsa-miR-328-3p, hsa-miR-4322, hsa-miR-548ar-3p, hsa-miR-548f-3p, hsa-miR-6749-3p, hsa-miR-4759, hsa-miR-6878-3p,
hsa-miR-4793-5p, hsa-miR-497-5p

microRNA set: stabilization of membrane potential (GO:0030322)
